# hydrolase activity, acting on acid anhydrides, in phosphorus-containing anhydrides

Organism: Saccharomyces cerevisiae S288C
Source: Gene Ontology annotations
Aspect: molecular function
Further genes annotated only to more specific terms: 353
Evidence codes: IBA biological aspect of ancestor; IDA direct assay; IEA electronic annotation; IMP mutant phenotype; ISS sequence or structural similarity

Catalysis of the hydrolysis of any acid anhydride which contains phosphorus.

Genes annotated directly (3):
- DCS1 (5'-(N(7)-methyl 5'-triphosphoguanosine)-(mRNA) diphosphatase): enables, IDA PMID:12198172; IMP PMID:12198172
- SCS3 (fatty acyl-CoA diphosphatase): enables, IDA PMID:32915949; IBA; IEA
- YFT2 (Yft2p): enables, ISS; IBA; IEA

Genes annotated directly: enables, IEA (4):
- CHL1 (DNA helicase)
- PCD1 (8-oxo-dGTP diphosphatase)
- RAD3 (TFIIH/NER complex ATP-dependent 5'-3' DNA helicase subunit RAD3)
- RAD5 (DNA helicase RAD5)

Complexes and other annotated entities (1):
- Nucleotide excision repair factor 4 complex: enables, IDA PMID:18996839

Identifier: GO:0016818
Parent terms: is a hydrolase activity, acting on acid anhydrides
Child terms with annotated genes: pyrophosphatase activity (360); RNA NAD+-cap (NAD+-forming) hydrolase activity (2)
